microRNA set: GO0009649 entrainment of circadian clock
Species: Homo sapiens
Database: miEAA, miRWalk GO mature

microRNAs (24):
hsa-let-7b-5p, hsa-miR-103a-3p, hsa-miR-106b-5p, hsa-miR-124-3p, hsa-miR-125b-5p, hsa-miR-1307-3p, hsa-miR-141-3p, hsa-miR-142-3p, hsa-miR-17-5p, hsa-miR-182-5p, hsa-miR-190a-5p, hsa-miR-192-5p, hsa-miR-193b-3p, hsa-miR-21-5p, hsa-miR-215-5p, hsa-miR-219a-5p, hsa-miR-26b-5p, hsa-miR-331-3p, hsa-miR-335-5p, hsa-miR-375-3p, hsa-miR-378a-3p, hsa-miR-484, hsa-miR-877-5p, hsa-miR-9-5p
